Gene list: Ataxia
Species: Homo sapiens
Database: Harmonizome dataset CTD Gene-Disease Associations
Link: http://ctdbase.org/detail.go?type=disease&acc=MESH:D001259
Set type: disease
Association: gene-disease associations by manual literature curation
Measurement: association by literature curation

Genes (2379):
NPC1, ARCN1, ABCB7, EGR3, CACNA2D2, SCN8A, CACNB4, GABRA4, GABRA1, CACNA1A, UROC1, HCN1, CP, SLC2A1, CYP3A4, CASP3, TNF, FOS, IL6, BAX, MAPK1, BCL2, MAPK3, ABCB1, CAT,
BDNF, IL1B, JUN, EGR1, RELA, TP53, IFNG, NR1I2, FAS, MAPK8, CASP9, BCL2L1, CCL2, VEGFA, CYP2D6, SOD2, NOS2, CXCL8, CDKN1A, HMOX1, PARP1, CYP3A5, NFKB1, APP, SLC22A2,
KCNH2, IL2, AKT1, DRD2, PENK, CYP2C9, CASP7, NFKBIA, CREB1, PRL, ALDH1A1, PTGS2, ABCG2, ALB, CASP8, SOD1, IL10, CCND1, GFAP, GSK3B, ABCC3, VCAM1, EGFR, NRP1, CNR1,
NR3C1, DDIT3, TH, GABRB3, GSTP1, ICAM1, GADD45A, CDKN1B, GABRG2, RGS2, CDK5, HSPA5, F3, IL1A, TAGLN, NOS3, GJA1, GABRB2, ACHE, ARC, MPO, CCNA2, MYC, TGFB1, NPY,
HIF1A, HSP90AA1, CALR, BAK1, MAOA, TNFSF10, ABCC2, PLAT, THBS1, CYP1A2, BTG2, CYP1A1, GSTM1, GPX1, CYP2C8, CEBPB, CRH, MAP2, SERPINE1, FYN, STAT3, MDM2, NGF, MMP9, CTNNB1,
CCNB1, ATF3, HSPA8, IL4, RB1, SGK1, GRIN2A, CYP2E1, BIRC5, TYMS, APOE, GRIN2B, CLU, VIM, ABCC1, GCLC, ID2, CYP2B6, BCL2L11, XIAP, CFLAR, SLC22A5, UNG, RRM2, CDK2,
FN1, NQO1, TIMP1, TAC1, DRD1, CDC6, H2AX, CYCS, F2, CYP2C19, NUPR1, TNFRSF11B, FGF2, POMC, FASLG, LDLR, HMGCR, CTSL, CD44, MMP2, ODC1, FDFT1, DUSP1, DHFR, CTSD,
FSHB, EDN1, SPP1, AIFM1, TNFRSF10B, HSPB1, GPX3, TGFB2, NTRK2, CKB, CASP1, LHB, SRGN, BNIP3, PLA2G4A, GLUL, SLC22A1, APAF1, HSPD1, MCL1, BBC3, NR1I3, BIRC3, CYBB, MARCKS,
COL1A1, TUBA4A, ALAS1, CALCA, BIRC2, TRAF2, PPP3CA, ABCB11, BMP4, GSR, IGF1, TXNIP, AVP, FASN, CCND3, HSPA1A, WIPI1, TFAP2A, GABRB1, JUNB, POR, CXCL10, PCNA, HSPA1B, BRCA1,
GDF15, S100A4, G6PD, BAD, CCNE1, TNFSF9, ANXA4, NEFH, PDE4B, S100A10, CCL5, NPPA, XDH, CCL3, GRIN1, GSTA2, XBP1, ITPR1, IGFBP3, E2F1, SLC22A7, GCLM, NFE2L2, IGFBP1, MAPT,
HMGCS1, MGMT, PPP1R1B, ATF5, RAC1, MBP, SRC, MAPK14, TRH, TF, CD14, F2R, CAMK4, ALCAM, PMP22, FLT1, MAP2K2, FOSB, SLC22A3, MMP3, CALD1, GAP43, SRXN1, CYP1B1, CCN2,
ALDH2, EGR2, PRKCD, KLF6, TOP2A, SULT1A1, INSIG1, PRNP, SPARC, OPRM1, BID, ATP1A1, RGS4, GRIA2, POLA1, NEFL, EGF, GSTA4, TKT, ENPP2, HSPA9, AK3, STIP1, AKR7A3, GAD1,
ATP2A2, FOXO1, GEM, CXCL1, KDR, EPHX1, ERBB2, MAOB, CA2, PRKCB, TRIB3, NTF3, CITED2, LCN2, TAT, SP1, EPO, UBE2C, MSMO1, ATF4, NUCLEOLIN, SCARB1, BCAT1, PPARA, DUSP6,
AGT, DDIT4, IGF1R, IDI1, LPL, SAT1, MKI67, GRN, DCXR, GNAS, CAMK2A, ECH1, INS, COL1A2, PDYN, BLVRB, CD36, ANXA1, CCNB2, GAPDH, CDK1, COX6A1, PON1, AFP, COL3A1,
TLR4, NES, IGFBP5, TJP1, TPI1, PDGFA, S100A9, ABCC4, VLDLR, BTG3, PRC1, BCHE, HRAS, IGFBP2, SREBF1, CRYAB, RAF1, GUCY1B1, SRM, MT2A, TGFBR2, NEDD9, CST3, SLC1A3, CCND2,
GSN, ADCY7, TNFAIP3, MCAM, CASP6, GAL, ATF2, STAR, S100A8, CHEK1, ITGB1, TNFRSF1A, SLC1A1, GPX2, PPARG, GRIN2C, ST13, ANXA2, CPT1A, STC2, C3, TFPI2, UGDH, AKT2, CDH1,
TGFA, ANXA5, DBH, MAP2K1, NOL3, ACAA2, TMPO, GLIPR1, UCP2, CDC25A, SLC20A1, FOSL2, RELN, NPPB, CDKN1C, MMP1, CALM2, THY1, HNRNPA2B1, COL4A1, GATA3, TK1, CASP4, CYP11A1, CCN1,
CASP12, TRIM2, ARL6IP5, RBPMS, CDC42, SPON1, UCHL1, CX3CL1, CEL, WNT5A, LPIN1, VCAN, LEP, GADD45G, LOX, SLC1A5, REN, GFRA1, ACO2, EIF4EBP1, TFRC, G6PC1, MIF, SYP, SDC1,
AKAP12, CKM, INA, MT1A, TAP1, CAPN1, AREG, PLK1, TNC, SLC29A1, PER1, LBP, GHR, MMP13, PCK1, TYMP, KPNA2, PA2G4, CXCR4, ABCA1, PRKCI, MAP1B, ACKR3, CD74, AR,
CTSB, GSTM2, PRKCA, BTG1, KLF4, HMGB2, SLC1A2, EPRS1, EIF1AX, TIMP3, RAD51, CDK4, FBLN1, PNPLA6, DTYMK, TUBB3, ATM, HSD11B2, ITGB5, CALB1, MBNL3, SIVA1, EPHX2, PDCD5, B2M,
LMNB1, ASS1, NME1, NAMPT, EMP1, MAP3K1, HERPUD1, HPCAL1, NFE2L1, HMGA2, GNAI2, SCD, AURKA, SLC40A1, EIF2AK3, ADAM17, POSTN, C1QA, ADD3, RANBP1, ZFP36, A2M, SLC7A11, SLC32A1, IGFBP4,
GAMT, IL23A, SLC25A4, IL18, PTEN, TGFBR3, MAPK9, INHBA, IER3, CXCL12, SYNCRIP, ZFP36L1, PRLR, PTK2B, DSC2, MXI1, HSPB6, KRT8, ALAS2, RFC3, HOMER1, TFPI, STAT1, SOCS2, DBF4,
PARK7, CALM1, INHBE, PLAU, SLC17A6, SCG2, ATP7A, ACACB, S100A11, TPM1, COL6A3, PPP1R15A, TXNRD1, CDA, EDNRB, S100B, PFKP, MAP2K6, DBN1, GINS1, MSH2, NOS1, ME1, PDK4, NR4A1,
HSP90B1, SLC7A5, IL12B, CSF2, LAMB1, GLDC, CHI3L1, NIBAN1, NDUFS8, FHL2, ADRB2, NPTXR, BUB1B, KPNB1, ADIPOQ, NFATC4, LRBA, IKBKB, ANP32A, TP53INP1, PTPRD, BLM, KIF20A, DHCR24, UGT1A1,
PDGFRB, HBEGF, RORA, TGIF1, HLA-G, LIMCH1, ARHGEF2, FBXO9, HES5, CDKN3, CCNG2, TSPO, GABRA2, RAMP1, IL12A, CD40LG, ACSL3, KLF9, FGF1, FOLR1, GLS, GSTM3, LDHA, CD40, PIR,
OLFML3, IFITM1, HDAC1, ACTB, GABRD, MYOF, CHAT, MYCN, PON2, STMN1, CREM, BHLHE40, ELOVL6, CAV1, MSH6, G0S2, TSC22D3, PLIN2, PMAIP1, COCH, TIPIN, CYP39A1, CSNK1A1, CDKN2A, RARA,
RHOA, HSPA4, CYBA, ADRB1, PDGFRA, GPAM, SDC4, CAMK2D, PTPN3, TANK, NR2F1, CYP17A1, PHIP, IFRD1, NOX4, HRH1, PDIA4, CYP2A6, TUBB, LMCD1, TMEM97, MCM2, DHCR7, IL5, PLA2G12A,
RASL11B, SLC19A1, NTS, CYP19A1, DPYD, BUB3, TOR1A, NGFR, ACADM, BSCL2, GH1, ASNS, HSPE1, GOT1, GPX4, HSD17B2, CD9, TIMM13, CYFIP2, DAPK3, GRINA, KCNK1, SMOX, MALAT1, PLCE1,
DPYSL3, UBE2B, DNAJB1, RHOB, TSC22D1, DNMT3B, ALDOC, NRG1, SLC39A8, S100P, VGF, NFATC3, GPNMB, PLPP3, BMAL1, HTRA1, HMGCS2, GDNF, PGD, FKBP5, EMP2, FNBP1, CTH, OAT, NR1D1,
AXL, NFAT5, IRS2, LDHB, CD47, CHEK2, ABCB4, SOD3, ALAD, SLC22A6, RFC1, SIGMAR1, BIN1, EIF3A, FCGR2A, GRIA3, NR2F2, RUNX1, SLC1A4, FOXO3, EEF1A1, PHGDH, GSTO1, SLC2A2, COL6A2,
ABHD4, NDRG1, E2F3, PRKCG, RGS8, HTR2C, BORA, SLC3A2, CUL4A, MARS1, NELFA, RBM34, XRCC5, LYN, RPL6, CEBPG, PLOD2, GSK3A, SNCA, ENO3, ALDH3A1, DCN, HSD17B4, JAK1, PHLDA3,
KLHL24, MCM10, CYP51A1, THNSL2, TENM3, LZTFL1, MLLT3, CREBBP, IFI30, CLCN3, APLP2, GM2A, ADIPOR2, SLCO2B1, CES2, VASP, DNAJA1, PIK3R1, FHL1, GRIK2, UPP1, RETREG1, REL, SRI, GPM6B,
SEPHS1, STOM, SLIT2, TTC3, COL2A1, MGLL, ETS2, SDC2, PHB1, SLC11A2, DDC, SLC13A3, RRAS2, PCDH7, HSD11B1, ZMYND8, MAFF, HSPH1, HSF1, CDC25B, KYAT1, NBN, COL12A1, RAMP2, PALLD,
PDPK1, TNFSF11, ZEB1, UGT1A6, CHRNA4, UROD, PRKCE, MTHFD2, ACTA2, ENTPD5, LOXL1, HOXB9, NRIP1, ATP5F1A, E2F8, GATA6, TSHB, ITPKA, CD81, RTKN, PDLIM7, PIGA, EIF4A1, GOT2, HTR2A,
MET, CDC20, BECN1, KIF23, TIMP2, PSMB2, TPD52L1, SELENOP, IL2RA, TPD52, SFN, ACAT2, ADA, GATA4, TJP3, AKR1C3, ALDOA, SQSTM1, FOSL1, CXCL2, PBK, SESN1, FCGR2B, AK1, IER5,
SMC2, OCLN, APOB, CYP7A1, RRM1, NMT2, UBC, HMMR, NEFM, ABCA5, PMVK, NDUFA5, CHAC1, IFIT1, FAM107A, LSS, DNAJB9, CTSH, PLSCR1, GAD2, ATP1A2, MDK, CCNG1, AMFR, GPR88,
TRIM38, EPCAM, CPT2, PSEN1, MYL9, PLK4, SLK, TRAF5, MACF1, LMNA, TXN, UGCG, PMEL, GSS, MT1G, SLC16A6, RBBP4, GRIA1, PRKCZ, DNMT1, IRS1, RASGRP2, RAB8A, PBX3, AIF1L,
MAP1LC3B, SHANK2, NUDT4, PAK2, MYO6, ITGAM, FADS1, BNIP3L, RAD50, PLCB1, FAT1, PROCR, BARD1, DEPP1, LUM, FMO1, KLF5, MGST1, FKBP1B, KCTD12, AADAT, CALB2, SDF2L1, XPC, BGLAP,
SLC2A3, TRHR, PLCL1, HSPB2, STRIP2, MME, MT1X, PDIA6, CAPN2, SLC16A1, DFFA, FUBP1, UBE2D2, CYLD, ERBB3, CBS, IL1RN, NR4A2, PDIA3, SKP2, LPAR1, PSMB9, PLTP, CAMK2B, DCX,
CPSF6, EFNB3, CSE1L, PKP2, CLIP1, L1CAM, PPM1B, PPM1A, DKK1, EZR, IL33R, VDR, PSAP, ASAH1, THBD, GSTT2, SYN1, ATP5F1D, TRIB2, LMO7, NPR1, ARHGEF7, PPP1CB, IQGAP1, EFNB1,
SELE, SQLE, SCD5, DUSP10, NFIA, METRN, SLC25A23, MAGED1, GYPC, C1QTNF4, SESN2, CLDN1, NCF1, PRDX2, ITGA2, MFGE8, KRT17, NAP1L1, PKLR, RBP1, GJB1, ABHD2, DPYSL4, NME4, IL17RB,
RARB, ERN1, GUSB, VDAC1, COL11A1, SERPINE2, AHNAK, CLPX, AGPAT4, ACIN1, RYBP, HNF1B, HLA-F, EDNRA, FANCG, ATAD2, CTTN, TCF7L2, ARF1, CCS, PDK1, SCNN1A, BAG3, PSAT1, CDKN2C,
MT3, COL6A1, MYBL2, JUND, SLC5A5, NR3C2, IFI44, CA12, RUNX3, KLHL7, RRAGC, RAD17, CD2AP, CDCA8, GPD2, ECHS1, RNASE4, GUCY1A1, RASD1, RBL1, ATP5F1B, ATP1B1, FABP3, CASP2, KRT19,
PHLDA2, MAP3K8, H6PD, FANCI, PPIB, SOX11, GABRA6, FMOD, KLK6, PFDN5, GPD1, MDH1, SPC25, PTGS1, GPT, GCNT2, OGA, ERBB4, NDUFS1, SPSB1, ATP2B4, MASP1, HTRA2, IDH2, LEF1,
ANXA3, CXCL5, GRIK5, MED13L, SMARCA5, DCT, CDCA7, GRK5, PBX1, ETFB, ARHGDIB, SLC25A1, ITGAV, MUCL1, ZNF552, LAMC2, PKM, GOLGA8A, HTR1A, OPRK1, DIABLO, AQP4, VCL, C1QB, YWHAZ,
DUSP4, SORBS1, SERINC3, INHA, SHMT2, FLNB, HIGD1A, ENPEP, COL4A2, ATP5MC1, TNRC6A, FADS2, REV1, RBM5, SATB1, SLC6A2, EMP3, CHAF1A, APEX1, ADM, ID3, ITGA5, RND3, SLC27A2, ETS1,
NT5E, MCM7, RACGAP1, RPSA, FAM171A1, KNG1, ATP5F1C, MAPK4, TCF7, SHMT1, GPAT3, ATP1B3, RETSAT, NREP, ACACA, ATRX, RBP4, AOX1, ISYNA1, SLCO2A1, PRKACB, KMT2A, ZBTB20, TGM2, LHX2,
POLR3K, EIF4EBP2, UQCRFS1, TENT5C, MGP, FBN1, CTSK, HTR1B, MAD2L1, COL18A1, PRDX1, EIF5, GBP2, LARP4B, PVALB, ENPP1, IRF9, SPDL1, BAMBI, AXIN2, ATP6V1A, LY6E, SLC6A3, ACSL1, RGN,
GLRX, MATN2, SCG5, ENAH, NDUFS3, PTER, SEC62, SLC4A4, BCL2L2, ANXA6, ZFP36L2, PNRC1, GABBR2, IVNS1ABP, ANGPTL4, VWF, UGT2B17, PRKDC, CBR3, MCM6, SOX4, EIF2S1, ISLR, LAPTM4B, RGS13,
CREB3, MAP4K5, PRPF18, ELF2, CIAPIN1, HPS1, PTGDS, CCR5, MPZL1, PSMA3, PITX2, PTPRN, YWHAB, CDH11, PAFAH1B1, KIF15, ZBTB16, TIA1, CDH2, EEF2, CEBPA, DES, ABCC6, PGK1, PHLDA1,
AK2, PPL, ANKRD1, BACH1, CDC14B, ARL4C, HEXA, TENT5A, AURKB, TAGLN3, WNK4, UGGT2, REM2, BCLAF1, GRB10, LGALS3BP, NQO2, ELF3, USP2, GCH1, HMGB1, OXT, PECAM1, CD83, PCK2,
TSHZ1, TAX1BP3, DYNC1H1, NAB1, BMI1, CCNE2, CCL4, PLA2G2A, RXRG, SPHK1, PDXK, IL13RA1, PSMA1, SNAP25, COQ8A, SLC22A8, TUBA1A, C1S, EIF4E, PSMB3, FKBP1A, GABBR1, CKAP2, WTAP, IL7,
PRR16, PCSK1N, CPS1, AVPI1, CPD, GALM, YY1, HMGN3, PLP1, ATXN1, AACS, SMOC2, CD55, ATF6, PLCG1, ABCC5, HAL, PAWR, CLIC4, MT1E, COL5A2, KYNU, AKAP9, SULT2A1, ABCG1,
HSPA2, CADPS2, HNRNPAB, HNRNPR, CBX3, SLC47A1, TMEM158, SDHB, PGM3, FLOT1, FNDC3B, PDLIM2, XAF1, ARHGEF3, MAG, SRPX, RBMS1, PAM, NCOA3, CRABP2, BAG1, CYP27B1, UBE2I, MX1, RPS6KA3,
FOXA2, SERPING1, NOTCH4, SENP6, RBM17, SLC2A6, GSTA3, GSTT1, ESR1, CES1, CKS2, ACO1, SYN2, DHX9, CPEB2, ITSN1, PLXNA2, NDUFA7, DLK1, PSMB4, SERPINA3, PRSS23, OSMR, ANGPT1, NR0B2,
ENO1, AKR1B1, TFF1, CRP, PLAUR, ACADVL, CSNK2A1, BACE1, INSIG2, CDC42EP5, LIN7B, SUMF1, SLCO4C1, MAPRE3, KCNA5, SSR3, SPTLC2, P4HB, PER2, CD151, DUSP14, NUSAP1, SERPINH1, KLF10, NSF,
TOPBP1, MCM3, HADH, KRAS, IL33, MVP, TEK, BUB1, MCM4, NCF2, LGALS3, NFYB, COX6A2, RPL5, PLAA, RRAS, CDH3, CD274, ETFDH, PDCD4, PRKAA1, HIPK2, RND1, NHERF1, SLC22A4,
CCL20, ADCY8, HPCA, SDCCAG8, MXRA7, OBSL1, HDAC9, SAMM50, QKI, MAP3K5, BRCA2, CEBPD, GPR83, C21orf91, BCL3, EFHD1, H4C3, HBP1, DKK3, SULF1, DMAC2L, FZD4, NCAM1, NEDD4L, TCF3,
MAP2K3, PSIP1, TNNI3, PCOLCE, S1PR1, CYC1, PELI1, PDGFB, FST, RET, MCM5, APOA1, TXN2, APOD, AK4, GLUD1, FABP5, SPCS2, MPC2, CDON, GLCE, SMC6, KIFAP3, PANK3, ITGAL,
LRRFIP1, STX3, VAT1, GBP1, ADRA1B, SORD, ARHGDIA, ACOT2, LIFR, FABP4, CDC25C, SERPINB2, CAMKK2, RIOK3, DDR1, CDKN2D, DLC1, HSDL2, ABAT, SC5D, KCNMA1, LIG1, POLE2, NFIB, DDX39B,
TAFA5, TMTC4, SRSF7, CAPN6, RPS6KB1, CHRNA3, MAT2A, CEACAM1, SDS, HDAC5, ALDH18A1, ASL, LGALS8, DICER1, SOAT1, CYP27A1, TGFB3, GCK, ITGB4, IL15, ENC1, PLK2, FGF21, ECT2, CYP3A7,
ECI1, TTK, SCAF11, GNG2, RUFY3, TRIM25, ITGA3, NASP, AGRN, RAB14, PSMC3IP, CYP24A1, EPAS1, HSPA4L, CDO1, DUT, ACAT1, RIPPLY3, ENTPD3, MCMBP, SLC6A4, HNF4A, MKNK2, MAP3K7, CRIP2,
CDK7, NFIC, CMBL, SOX18, WNT4, FEN1, RASSF1, NDRG2, DNAJC3, PDSS1, PLLP, BMP2K, TOMM70, PRKAG2, ADORA2A, GADD45B, IL13, RGS16, OPRD1, SLC2A5, ERCC1, HBB, SMPD1, RGS1, NPY1R,
QSOX1, CCNC, H2BC21, PPARGC1A, DRD3, CLDN4, PROM1, FBL, PRMT2, SLC27A3, ATOX1, COBL, SEPTIN4, MYCBP, RRAGD, BBS4, SYT12, GPC1, NID1, RFC5, PIK3R3, KAT2B, CAD, DLAT, BCAR3,
NKAIN1, FGD5, RAB11FIP2, SPTBN1, FTL, CHRNA5, FSTL1, DMD, IGFBP6, KITLG, ISG15, SLC17A7, MR1, PKD2, GIPC1, RNASET2, CLK4, TRIM22, CTPS2, RFTN1, PLEKHB1, FA2H, KCNAB1, PRDX6, SLC10A1,
DBI, HPGD, HEXB, FDPS, SELL, FKBP4, ACOX1, WFDC2, MT1F, HNRNPH1, DPYSL2, RAC2, ASPA, CELF2, PGRMC1, TRPV1, NUDT21, SST, ERRFI1, TMEM163, EOMES, STK10, PTPRZ1, TYK2, DNAJB5,
CLN8, WNT5B, ATP1B2, ATG12, TNFRSF14, PCCB, USP3, NOTCH1, CHRM1, HSP90AB1, LAMC1, GBE1, PAK1, FAH, F8, GSTA1, NFKB2, TCF4, CFL1, HDC, MYB, COMT, MTOR, INSR, AHR,
PHYH, PRKACA, EPOR, SYNPO, CCAR1, BCL6B, CYP46A1, HSPB8, MFN2, DLG4, PAIP1, LOXL2, STK38, NPTX1, EFNA1, EIF2A, ITGB2, MMP14, EFNA2, HSD3B1, RELB, KLHL27, FBXL3, LOXL4, AP3S2,
KIF2C, B3GALNT2, ZNF202, ACOX2, RRM2B, LAMA3, RAB31, ALPL, SOCS3, AQP1, FLRT2, RGS9, PKIA, KIF3A, UBE3A, MYBBP1A, LRPAP1, ARHGAP26, TRIM28, FGF12, GALNT10, SDHC, BPTF, SMTN, KHK,
NPTX2, TBC1D4, COL15A1, FOXC1, PAPOLA, BCL6, SMAD7, CD24, PPIF, DYNLL1, RACK1, DNAJB6, ASPH, CSRP2, SORT1, E2F2, IFIT2, GINS2, FMO2, CENPF, CHRNB1, HAND2, INPP1, CBX7, PELO,
EFEMP2, FXYD1, ZBTB24, RHO, GNAT1, IFI44L, KCNB1, ARHGAP5, SH3BP5, XRCC1, KIFC1, TUT4, OGT, RPP40, KLHL9, SHOX2, IGFBP7, SLC7A2, IGDCC4, OGFOD1, MELK, BMP2, AFMID, PTGER4, H1-0,
ADAMTS1, SOX9, PKNOX2, DIPK1A, PLCXD1, SMC5, SYT13, TOP1, TTR, CHRNB2, ITGA4, CD59, CAPG, CA3, ADK, NTRK1, SYT1, RSRC2, XRCC4, BEX3, AARS1, SLC31A2, EFHD2, BAIAP2L1, SEC31A,
PRDM2, SYNGR1, PLPP2, NME7, MCCC2, FUCA1, FGD4, TIMM17A, RHOBTB3, PTHLH, CYP8B1, CD68, GSTM5, IRF1, FOXP1, LAMP2, TNS1, ACSL5, SAP30, GLOD4, NR4A3, YIF1A, NCBP1, SLFN5, CCL7,
MAP7, MAP3K12, SCN10A, ADAM19, HS3ST1, MGAT2, PRPS1, PPP1R2, NDUFA3, H2BC5, H2BC4, WNK1, OSBPL1A, NCALD, NRN1, GNAI3, PCSK9, P2RX7, AHCY, NOLC1, PAICS, BHMT, HAVCR1, IGF2R, EPHA2,
PRIM1, WARS1, TFDP1, SNAI2, ALDH7A1, CSRP1, TNFRSF19, SERPINB8, SERPINB1, CRABP1, APEH, NCOA7, PPP1R14A, PARD3, RGS10, ANK2, IFI6, POLQ, SARS1, KCNJ6, CD93, SMPDL3A, IRF8, FRMD4A, B4GALNT1,
IFI16, PAQR8, LCP2, MYLK, ADAT2, MDFIC, OLIG2, CDH7, NFIL3, IL15RA, AGA, IFT57, SCCPDH, RPS6, PEBP1, GRM5, HHEX, PTPRF, HTR3A, SLC30A1, YBX3, ABHD5, RAB8B, DDR2, CLTB,
RAB4A, COX7B, ARF6, EAF2, TARS1, CYP26B1, RSAD2, CIDEA, NCAPG, ABCD3, UBE2T, FMO5, CYP4F3, SYT7, IGSF8, RND2, TMEM63A, SRPX2, RBBP9, PTP4A1, SEMA3E, LTF, BCAN, EBP, TMSB10,
GPER1, LCK, SERPINF1, ATR, SORBS2, HPD, GRK3, FOXP2, NTSR1, PSMA7, KIF1A, TPR, FGF8, ATP1A3, ITGB3BP, VAMP8, TEF, ATP6V1B2, MEX3B, C2, RUNX2, PTPN11, GSTZ1, MAP2K4, SLC6A8,
PLD1, ENO2, PTGES, ITGA1, HOPX, HILPDA, FZD5, AGPAT3, COX17, TPMT, TRPV2, LBH, IFITM2, MBD1, ESM1, SLC12A3, PPRC1, H1-10, MOK, UBL3, OSBPL10, GTPBP1, FERMT1, NDUFA9, VRK2,
NARF, PRSS12, STYX, ATG3, PNP, CGA, TPX2, TACC3, PPP2CA, MYH7, PIM1, FADD, ILF3, ACBD3, NAV2, TFDP2, MID1IP1, DDX21, P4HA2, RPS10, KCND2, TNFRSF11A, H1-2, MXD1, KIF1B,
CXCL14, TRNT1, PTK2, CD27, NR5A2, ALDH1A3, PAX6, MUC1, SCN2B, KIDINS220, MAGOH, ARHGAP45, SDAD1, PKN2, NT5C2, NOL8, MARCHF7, ERO1B, SEH1L, PNMT, GNB4, EYA2, GMPPA, CHDH, PTPRM,
LTBR, CDK5R1, TNFSF4, NTRK3, PDGFC, SERPINI1, CD52, DACT1, CYP26A1, KDM3A, GAS7, MAGEA6, MAGEA12, CENPE, XPA, EIF5A, RTN4, SOCS1, CHUK, MAP4, P2RX4, ACY1, GULP1, APRT, ARRB1,
FLNC, EI24, SNX10, UGP2, GFRA2, GLS2, SLCO3A1, SRSF3, PTPRO, RSRP1, RCAN2, MMP10, RRAD, RCAN1, SPTAN1, SLC35F2, CEBPZ, HDAC7, LAD1, TIGAR, TRPM6, MIS18A, NTNG1, DENND5A, ANO3,
ZCCHC24, TMEM33, GALNS, APBB1IP, DYRK3, RO60, PRMT7, SLC6A18, DMTF1, PHKA2, IL27RA, TMEM47, COMMD3, EHHADH, FTH1, FABP1, YWHAE, PPIA, HNRNPL, DAB2, FOXJ2, DGAT1, DBP, SLC10A4, CYB5R3,
HNRNPA3, SLC13A2, SET, IQCB1, CRTC3, PPP1CA, PNPLA4, ARID1A, EIF4B, BBOX1, SULT1C2, SMAD2, KEAP1, ID1, CDCA3, ATP2B1, DECR1, LIF, HES1, CCR2, EBPL, POLR1H, SLC6A20, TEAD4, PDZRN3,
ULK2, TCEA2, GNG4, FUT4, CELSR3, ATP6V1C2, GRM3, NDUFV2, SAXO6, SNRNP25, TRIM14, GGCX, PTPRU, DEPDC7, ABCB10, PES1, MTF2, HFE, HNRNPA1, PRIM2, CBX5, GART, HDAC3, HDAC4, CAVIN3,
RHEB, COTL1, PERP, MFAP4, CBLB, IMPA2, TRAP1, RBBP8, PLCB4, ORM1, APOA4, CIRBP, EXO1, PSMB6, UNC5B, SERPINB9, RIPK2, GARS1, PCTP, FUT8, SLC10A2, SP3, BMP1, ETFA, FSCN1,
SFXN1, CD4, COL7A1, MSX1, SYK, DDX17, PTGES3, CBLL1, NTN4, PCBP4, HCLS1, GAR1, SCRN1, GAB2, TRIM27, HLA-E, PURB, SH3YL1, HNRNPH3, SPR, SPHK2, RAB12, ZBED1, ZNF45, RSPRY1,
TMEM74, HOXA3, CANX, CYP4B1, PTX3, HELLS, ARG2, NR1H3, DSP, CAMK2N1, DHRS2, NET1, MEF2A, PTPRK, BHLHE41, FGA, SLC31A1, IL6R, ACTA1, SBSPON, DCAF8, ARPC4, IFI27, RASSF5, CDK14,
HJV, ECHDC1, DNAJC1, HEXIM1, USF2, RAB10, TM6SF1, DUSP9, FKBP14, CALU, UBA2, GNS, MTFR1, STAMBPL1, SYNE1, ARHGAP24, ACAA1, CELSR1, MAP4K4, CSNK1D, PER3, SH3BGRL3, IFT25, FNBP4, ATP6V0E2,
PEX3, POU2F1, RPL23, STK39, STAT5A, WT1, CYP4A11, ASPM, RBL2, FOXM1, KLF2, ZFAND2A, ALDH6A1, DHRS3, SFPQ, BASP1, PLA1A, SLC5A3, ANK3, PABPC1, TMEM185B, SGCE, ABCB5, TRAPPC3, SLITRK5,
ADAT1, EGFL6, MDP1, ARHGAP9, UTF1, ARF3, HCN4, TMC5, MIR22HG, GABRP, KPNA1, SNN, UCHL5, NSFL1C, NRXN3, GTPBP4, PJA2, ERMP1, SBNO1, SNRPA1, PRODH2, LDHD, PPP1R15B, RALGPS2, ANXA11,
ZIC1, BAZ2B, PCBP1, BMP7, ACP5, OPTN, STAT5B, DDB2, CAV2, AGR2, IL10RA, TOP2B, ETV5, DNAJA2, SLC39A10, ATF1, BCL10, CCNL1, HEY1, CYB5A, CCNF, SLC12A2, FGFR1, COX5B, AZIN1,
MAP6, CMTM6, HSPB3, TCF21, USPL1, SNX16, MYL6, CEP57, LARP6, IGF2BP3, ANKRD12, GFI1, MFAP2, FABP6, CACNA1C, KCNJ8, AFAP1, GFOD1, TMF1, MAP3K6, NDUFS2, NKX2-1, FAABTP, LSP1, KAT6B,
SPATA20, RPN1, PIP5K1B, APH1B, CTSS, LITAF, NCOR1, TSNAX, GIMAP5, AQP3, EREG, DGAT2, ELK1, DRC8, RSL24D1, RGS3, KCNN2, RAD51C, CTNNA1, PSMA5, BSG, NME2, RAD23B, ILK, PPM1D,
VDAC2, PLN, STAT2, MTHFR
